Motor Cortex-cluster-OPALIN+ FTH1P3+ Layer 2-6 Oligodendrocyte
Homo sapiens, Enrichr library Azimuth 2023

Set type: marker genes of a cell type
Resource: https://azimuth.hubmapconsortium.org/

Genes (9):
NLGN1, RNF220, ENPP2, ANK3, PLXDC2, FTH1P3, FRMD4B, ST18, OPALIN
